gut serosa
Mus musculus, Alliance of Genome Resources curated wild-type expression

Identifier: EMAPA:38020
Parent terms: is a alimentary system serosa; part of gut
Aspect: anatomical structure

Genes expressed here (12):
- Igf2 (insulin-like growth factor 2): (TS22, RNA in situ) PMID:29031500; (TS24, RNA in situ) PMID:29031500; 2 more
- Fgfr1 (fibroblast growth factor receptor 1): (TS24, RNA in situ) PMID:29031500; (TS19, RNA in situ) PMID:29031500; 2 more
- Tgfb3 (transforming growth factor, beta 3): (TS22, RNA in situ) PMID:29031500
- Myh10 (myosin, heavy polypeptide 10, non-muscle): (TS24, immunohistochemistry) PMID:14594953
- Cxcl12 (C-X-C motif chemokine ligand 12): (TS21, RNA in situ) PMID:29031500; (TS23, immunohistochemistry) PMID:29031500; 5 more
- Fgf1 (fibroblast growth factor 1): (TS23, immunohistochemistry) PMID:29031500; (TS26, immunohistochemistry) PMID:29031500; 1 more
- Fgf9 (fibroblast growth factor 9): (TS22, RNA in situ) PMID:29031500; (TS19, RNA in situ) PMID:29031500
- Wnt2b (wingless-type MMTV integration siteWNT): (TS21, RNA in situ) PMID:29031500; (TS22, RNA in situ) PMID:29031500; 2 more
- Sox6 (SRY (sex determining region Y)-box 6): (TS26, immunohistochemistry) PMID:29031500
- Gdf10 (growth differentiation factor 10): (TS24, RNA in situ) PMID:29031500; (TS22, RNA in situ) PMID:29031500; 1 more
- Igf1 (insulin-like growth factor 1): (TS26, immunohistochemistry) PMID:29031500; (TS23, immunohistochemistry) PMID:29031500
- Gas1 (growth arrest specific 1): (TS24, RNA in situ) PMID:29031500
